Organism: Bos taurus
Source: Gene Ontology annotations
Aspect: biological process
Evidence codes: IEA electronic annotation

Genes annotated directly (1):
- IL6 (interleukin 6): involved in, IEA

Further genes annotated to more specific terms (16):
- BRCA1 (BRCA1 DNA repair associated)
- BSG (basigin)
- C3 (complement C3)
- C5 (complement C5)
- CCBE1 (collagen and calcium binding EGF domains 1)
- CXCL17 (C-X-C motif chemokine ligand 17)
- CYP1B1 (cytochrome P450 family 1 subfamily B member 1)
- EIF2AK3 (eukaryotic translation initiation factor 2 alpha kinase 3)
- GATA4 (GATA binding protein 4)
- HIF1A (hypoxia inducible factor 1 subunit alpha)
- HPSE (heparanase)
- IL1B (interleukin 1 beta)
- RELA (RELA proto-oncogene, NF-kB subunit)
- SARS1 (seryl-tRNA synthetase 1)
- SULF1 (sulfatase 1)
- SULF2 (sulfatase 2)

GO term: regulation of vascular endothelial growth factor production
Any process that modulates the frequency, rate, or extent of production of vascular endothelial growth factor.
Identifier: GO:0010574
Parent terms: is a regulation of cytokine production
Regulates: regulates vascular endothelial growth factor production
Child terms with annotated genes: positive regulation of vascular endothelial growth factor production (16); negative regulation of vascular endothelial growth factor production (1)
